Organism: Mus musculus
Source: miEAA, miRWalk GO mature

microRNAs (8):
mmu-miR-181a-5p, mmu-miR-301b-3p, mmu-miR-26a-5p, mmu-miR-124-3p, mmu-miR-1a-3p, mmu-miR-541-5p, mmu-miR-24-3p, mmu-miR-19b-3p

microRNA set: GO0006936 muscle contraction
